Organism: Mus musculus
Source: Gene Ontology annotations
Aspect: biological process
Evidence codes: IDA direct assay; IEA electronic annotation; IMP mutant phenotype; ISO sequence orthology; ISS sequence or structural similarity

Genes annotated directly (5):
- Sgsh (N-sulfoglucosamine sulfohydrolase (sulfamidase)): involved in, ISO
- Hyal2 (hyaluronoglucosaminidase 2): involved in, ISS; IEA; ISO
- Lyve1 (lymphatic vessel endothelial hyaluronan receptor 1): acts upstream of or within, IDA PMID:11278811
- Ids (iduronate 2-sulfatase): involved in, ISS; IEA; ISO
- Idua (iduronidase, alpha-L): acts upstream of or within, IDA PMID:16979922; IMP PMID:16979922; IMP PMID:19751987; IMP PMID:19834056; 4 more | involved in, ISO

Further genes annotated to more specific terms (22):
Cd44, Cemip, Cemip2, Fgf2, Gusb, Hexa, Hexb, Hmmr, Hyal1, Hyal3, Hyal4, Hyal5, Lyg1, Lyg2, Pglyrp1, Pglyrp2, Pglyrp3, Pglyrp4, Slc9a1, Spam1, Stab2, Tgfb1

GO term: glycosaminoglycan catabolic process
The chemical reactions and pathways resulting in the breakdown of glycosaminoglycans, any one of a group of linear polysaccharides composed of repeating disaccharide units.
Identifier: GO:0006027
Synonyms: glycosaminoglycan breakdown; glycosaminoglycan catabolism; glycosaminoglycan degradation
Parent terms: is a aminoglycan catabolic process; is a glycosaminoglycan metabolic process
Child terms with annotated genes: peptidoglycan catabolic process (6); hyaluronan catabolic process (18)
